Organism: Drosophila melanogaster
Source: Alliance of Genome Resources disease annotations
Evidence codes: IEA electronic annotation

Associated genes (1):
- fw (furrowed): implicated via orthology, IEA based on Selp (Rno)

Disease: toxic pneumonitis
A pneumonia that is an acute inflammation of the lungs induced by inhalation of metal fumes or toxic gases and vapors. It is a sentinel health event (occupational) associated with exposure to ammonia (refrigeration, fertilizer, and oil refining industries), chlorine (alkali and bleach industries), nitrogen oxides (silo fillers, arc welders, and nitric acid industry), sulfur dioxide (paper, refrigeration, and oil refining industries), cadmium (processors and cadmium smelters), trimellitic anhydride (plastics and organic chemical synthesis), and vanadium pentoxide (boilermakers). The two types of pulmonary agents are central and peripheral. Central pulmonary agents, for example, ammonia, are water soluble irritants that injure the upper airways. Peripheral pulmonary agents, for example, phosgene, NOx, and PFIB, are slightly water soluble irritants that injure the alveolar-capillary membranes. Chlorine has both central and peripheral effects.
Identifier: DOID:551
Synonyms: acute chemical fume pulmonary edema; acute chemical pulmonary edema
Parent terms: is a pneumonia
